GO term: L-cysteine desulfhydrase activity
Species: Pseudomonas aeruginosa PAO1
Database: Gene Ontology annotations
Description: Catalysis of the reaction: L-cysteine + H2O = hydrogen sulfide + pyruvate + NH4+ + H+.
Identifier: GO:0080146
Parent terms: is a carbon-sulfur lyase activity
Aspect: molecular function
Evidence codes: IBA biological aspect of ancestor

Genes annotated directly (3):
- cysK (cysteine synthase A): enables, IBA
- PA2104 (cysteine synthase): enables, IBA
- PA0399 (cystathionine beta-synthase): enables, IBA
